# vegetative growth: normal (sodium chloride)

Organism: Saccharomyces cerevisiae S288C
Source: Saccharomyces Genome Database phenotype annotations

Genes whose perturbation gives this phenotype (2):
- TOK1 (Tok1p): null, classical genetics, SDAP agar supplemented with KCl (50 mM) PMID:12535075
- TRK2 (Trk2p): null, classical genetics, SDAP agar supplemented with KCl (50 mM) PMID:12535075

Parent terms: is a vegetative growth: normal
